KLKP1 (Homo sapiens): relations recorded in curated interaction databases

KLKP1 interacts with HNRNPL (BioGRID) [PMID 28611215].